kif23
Homo sapiens, Harmonizome dataset GeneRIF Biological Term Annotations

kinesin family member 23. The protein encoded by this gene is a member of kinesin-like protein family. This family includes microtubule-dependent molecular motors that transport organelles within cells and move chromosomes during cell division. This protein has been shown to cross-bridge antiparallel microtubules and drive microtubule movement in vitro. Alternate splicing of this gene results in multiple transcript variants. [provided by RefSeq, Jul 2013] (NCBI Entrez Gene Database, 9493)

Set type: biological term
Association: gene-biological term associations from literature-supported statements describing functions of genes
Measurement: association by literature curation

Genes (2):
KIF23, TP53
